regulation of Rho guanyl-nucleotide exchange factor activity (GO:2001106)
Homo sapiens, miEAA, GO Annotations indirect mature

microRNAs (31):
- hsa-miR-6774-3p
- hsa-miR-455-3p
- hsa-miR-6086
- hsa-miR-6516-5p
- hsa-miR-345-5p
- hsa-miR-3160-3p
- hsa-miR-4257
- hsa-miR-6765-3p
- hsa-miR-4632-3p
- hsa-miR-16-5p
- hsa-miR-4282
- hsa-miR-335-5p
- hsa-miR-3622a-3p
- hsa-miR-4524a-3p
- hsa-miR-3622b-3p
- hsa-miR-187-3p
- hsa-miR-6840-3p
- hsa-miR-4487
- hsa-miR-30a-5p
- hsa-miR-377-5p
- hsa-miR-5010-3p
- hsa-miR-6847-3p
- hsa-miR-1178-3p
- hsa-miR-6505-3p
- hsa-miR-665
- hsa-miR-6499-3p
- hsa-miR-558
- hsa-miR-617
- hsa-miR-759
- hsa-miR-4768-3p
- hsa-miR-4256
